Organism: Homo sapiens
Source: Harmonizome dataset Pathway Commons Protein-Protein Interactions
Set type: interacting protein
Association: protein-protein associations from low-throughput or high-throughput protein-protein interaction data
Measurement: association by data aggregation

Genes (8):
- ARL4D (ARF like GTPase 4D)
- CREB3 (cAMP responsive element binding protein 3)
- HNF4A (hepatocyte nuclear factor 4 alpha)
- LMNA (lamin A/C)
- RPL28 (ribosomal protein L28)
- TMEM9 (transmembrane protein 9)
- UBC (ubiquitin C)
- VKORC1 (vitamin K epoxide reductase complex subunit 1)

Gene list: TMEM230
transmembrane protein 230.  (NCBI Entrez Gene Database, 29058)
Link: http://www.ncbi.nlm.nih.gov/gene/29058
